tumorous germline
Caenorhabditis elegans, WormBase phenotype annotations

Germ cells do not exit the mitotic cycle, resulting in a expansion of the unspecialized germ cell population compared to control.

Identifier: WBPhenotype:0001038
Synonyms: tumorous germ line
Parent terms: is a germline proliferation variant; is a cell number increased

Genes whose perturbation gives this phenotype (89):
- rbm-22 (Pre-mRNA-splicing factor RBM22): (RNAi) WBPaper00036244
- T23G11.10 (uncharacterized protein): (RNAi) WBPaper00027619
- hrpu-1 (B30.2/SPRY domain-containing protein): (RNAi) WBPaper00036244
- gld-1 (Female germline-specific tumor suppressor gld-1): (allele) WBPaper00002113; (RNAi) WBPaper00025000; (RNAi) WBPaper00026645; 2 more
- fog-3 (Anti-proliferative protein domain-containing protein): (RNAi) WBPaper00025000
- yju-2 (Splicing factor YJU2): (RNAi) WBPaper00036244
- dhc-1 (Dynein heavy chain, cytoplasmic): (RNAi) WBPaper00035192
- syf-2 (Pre-mRNA-splicing factor syf-2): (RNAi) WBPaper00036244
- gld-3 (Defective in germ line development protein 3): (RNAi) WBPaper00024407; (RNAi) WBPaper00024263; (RNAi) WBPaper00005486
- dnj-22 (J domain-containing protein): (RNAi) WBPaper00005486
- Y46G5A.t1 (tRNA-Arg): (RNAi) WBPaper00036244
- F37C12.14 (Ovule protein): (RNAi) WBPaper00036244
- prp-9 (Matrin-type domain-containing protein): (RNAi) WBPaper00036244
- sel-8 (Protein lag-3): (RNAi) WBPaper00004120
- hlh-12 (Helix-loop-helix protein hlh-12): (allele) WBPaper00034675; (RNAi) WBPaper00034675
- D1046.6 (ncRNA): (RNAi) WBPaper00036244
- ddx-15 (Pre-mRNA-splicing factor ATP-dependent RNA helicase ddx-15;RNA helicase): (RNAi) WBPaper00036244
- vbh-1 (RNA helicase): (RNAi) WBPaper00036244
- cus-2 (17S U2 SnRNP complex component HTATSF1): (RNAi) WBPaper00036244
- K01G5.10 (Haloacid dehalogenase-like hydrolase domain-containing protein 3): (RNAi) WBPaper00036244
- rnp-6 (Poly(U)-binding-splicing factor rnp-6): (RNAi) WBPaper00036244
- prp-4 (Pre-mRNA processing factor 4 (PRP4)-like domain-containing protein): (RNAi) WBPaper00036244
- tcer-1 (Transcription elongation regulator 1;WW domain-containing protein): (RNAi) WBPaper00036244
- uaf-1 (Splicing factor U2AF 65 kDa subunit): (RNAi) WBPaper00036244
- rnf-113 (putative E3 ubiquitin-protein ligase rnf113): (RNAi) WBPaper00036244
- mog-5 (putative pre-mRNA-splicing factor ATP-dependent RNA helicase mog-5): (RNAi) WBPaper00036244
- mdf-1 (uncharacterized protein): (RNAi) WBPaper00003830
- mtr-4 (mRNA transport homolog 4): (RNAi) WBPaper00036244
- snu-66 (SNU66/SART1 family protein): (RNAi) WBPaper00036244
- ncbp-2 (Nuclear cap-binding protein subunit 2): (RNAi) WBPaper00036244
- snu-23 (Putative zinc finger matrin-type protein snu-23): (RNAi) WBPaper00036244
- ser-3 (G-protein coupled receptors family 1 profile domain-containing protein): (RNAi) WBPaper00036244
- lsm-7 (U6 snRNA-associated Sm-like protein LSm7): (RNAi) WBPaper00036244
- cfim-2 (Cleavage and polyadenylation specificity factor subunit 6;RRM domain-containing protein): (RNAi) WBPaper00036244
- eif-4A3 (RNA helicase): (RNAi) WBPaper00036244
- rnp-2 (RRM domain-containing protein): (RNAi) WBPaper00036244
- sluh-7 (Pre-mRNA-splicing factor SLU7): (RNAi) WBPaper00036244
- mog-1 (putative pre-mRNA-splicing factor ATP-dependent RNA helicase mog-1): (RNAi) WBPaper00036244
- dsl-4 (Delta-like protein): (RNAi) WBPaper00034675
- fog-1 (RRM domain-containing protein): (RNAi) WBPaper00026645
- lag-2 (Protein lag-2): (RNAi) WBPaper00034675
- spp-10 (Saposin B-type domain-containing protein): (allele) WBPaper00034675
- cyn-4 (Peptidyl-prolyl cis-trans isomerase 4): (RNAi) WBPaper00036244
- Y65B4A.8 (Cytidyltransferase-like domain-containing protein): (RNAi) WBPaper00036244
- cyn-15 (peptidylprolyl isomerase): (RNAi) WBPaper00036244
- isy-1 (Protein isy-1): (RNAi) WBPaper00036244
- sftb-1 (Splicing factor 3B subunit 1 domain-containing protein): (RNAi) WBPaper00036244
- smr-1 (Tudor domain-containing protein): (RNAi) WBPaper00036244
- dxbp-1 (DNA/RNA-binding protein Kin17 WH-like domain-containing protein): (RNAi) WBPaper00036244
- arg-1 (Delta-like protein): (RNAi) WBPaper00034675
- gld-2 (Poly(A) RNA polymerase gld-2;polynucleotide adenylyltransferase): (RNAi) WBPaper00026645
- prp-18 (Pre-mRNA-splicing factor 18): (RNAi) WBPaper00036244
- usp-48 (Ubiquitin carboxyl-terminal hydrolase usp-48): (RNAi) WBPaper00005486
- mog-4 (putative pre-mRNA-splicing factor ATP-dependent RNA helicase mog-4): (RNAi) WBPaper00036244
- dsl-6 (Delta-like protein): (RNAi) WBPaper00034675
- dsl-2 (Delta-like protein): (RNAi) WBPaper00034675
- prp-17 (Pre-mRNA-processing factor 17): (RNAi) WBPaper00036244
- sfa-1 (Branchpoint-bridging protein): (RNAi) WBPaper00036244
- cki-1 (Cyclin-dependent kinase inhibitor 1): (RNAi) WBPaper00006209
- dsl-3 (Delta-like protein): (RNAi) WBPaper00034675
- prp-21 (uncharacterized protein): (RNAi) WBPaper00036244
- mog-7 (GCF C-terminal domain-containing protein): (RNAi) WBPaper00036244
- ddx-23 (putative ATP-dependent RNA helicase DDX23): (RNAi) WBPaper00036244
- rnp-5 (RRM domain-containing protein): (RNAi) WBPaper00036244
- air-2 (Aurora/IPL1-related protein kinase 2): (allele) WB:WBVar00146522
- dlc-1 (Dynein light chain 1, cytoplasmic): (RNAi) WBPaper00035192
- dsl-5 (Delta-like protein): (RNAi) WBPaper00034675
- dsl-1 (Delta-like protein dsl-1): (RNAi) WBPaper00034675
- rbmx-2 (RRM domain-containing protein): (RNAi) WBPaper00036244
- lsm-5 (U6 snRNA-associated Sm-like protein LSm5): (RNAi) WBPaper00036244
- teg-4 (Splicing factor 3B subunit 3): (RNAi) WBPaper00036244
- lin-41 (Protein lin-41): (allele) WBPaper00045669
- apx-1 (Anterior pharynx in excess protein 1;Delta-like protein;EGF-like domain-containing protein): (RNAi) WBPaper00034675
- stip-1 (Septin and tuftelin-interacting protein 1 homolog;Tuftelin interacting protein N-terminal domain-containing protein): (RNAi) WBPaper00036244
- cacn-1 (Splicing factor Cactin): (RNAi) WBPaper00036244
- rsp-4 (putative splicing factor, arginine/serine-rich 4): (RNAi) WBPaper00036244
- sap-49 (Splicing factor 3B subunit 4): (RNAi) WBPaper00036244
- gut-2 (U6 snRNA-associated Sm-like protein LSm2): (RNAi) WBPaper00036244
- mog-3 (Pre-mRNA-splicing factor CWC25 homolog): (allele) WBPaper00036278
- K09E4.1 (Protein kinase domain-containing protein): (RNAi) WBPaper00036244
- mdf-2 (HORMA domain-containing protein;Mitotic spindle assembly checkpoint protein MAD2A): (RNAi) WBPaper00003830
- pro-1 (Pre-rRNA-processing protein pro-1): (allele) WBPaper00034675
- prp-31 (U4/U6 small nuclear ribonucleoprotein Prp31): (RNAi) WBPaper00036244
- rab-18 (Ras-related protein Rab-18): (RNAi) WBPaper00036244
- puf-8 (PUM-HD domain-containing protein): (RNAi) WBPaper00005710
- mett-10 (U6 small nuclear RNA (adenine-(43)-N(6))-methyltransferase): (allele) WBPaper00034719
- dsl-7 (Delta-like protein): (RNAi) WBPaper00034675
- snrp-200 (U5 small nuclear ribonucleoprotein 200 kDa helicase): (RNAi) WBPaper00036244
- glp-1 (glp-1/Notch intracellular domain): (allele) WBPaper00032182; (allele) WB:WBVar00095073; (RNAi) WBPaper00034675
